# SW48

Organism: Homo sapiens
Source: Harmonizome dataset CCLE Cell Line Gene Mutation Profiles
Set type: cell line
Association: gene-cell line associations by mutation of gene in cell line
Measurement: gene mutation by hybrid capture sequencing

Genes (391):
AAK1, ABCC3, ABI1, ABL2, ACACA, ACVR1B, ACVR1C, ACVR2A, ACVR2B, ADAM17, ADAM18, ADAM28, ADAM32, ADAMTS18, ADAMTS2, ADGRB1, ADGRG4, AFDN, AKAP12, AKAP6, AKAP9, AKT2, AKT3, ALK, ALPK2,
ALS2, APBB1IP, APC, AR, ARFGEF1, ARHGEF12, ARID1A, ARNT, ATP10A, ATP13A5, ATP8B1, ATR, ATRX, AURKB, AURKC, BAG6, BCL3, BCL6, BICRA, BLNK, BMP2K, BRCA2, BRD3, BRD4, BUB1,
CACNA1F, CACNB2, CAMKK2, CARD10, CARD11, CARD9, CASK, CASP1, CASP7, CASP8, CATSPERB, CCNA1, CCND2, CCNT1, CCR4, CCR6, CDC42, CDH1, CDH11, CDH3, CDK1, CDK10, CDK11B, CDK18, CDK6,
CDKL4, CDX2, CEP43, CHD1, CHD5, CHD8, CHD9, CIITA, CIT, CLTCL1, CNTN6, COL14A1, COL18A1, COL1A1, COL3A1, COQ8A, COQ8B, CPAMD8, CPNE5, CREB3L2, CREBBP, CSMD3, CTBP1, CTNNB1, CTSL,
CTSS, CUBN, CXCR2, CYP17A1, CYP1B1, DAPK1, DBN1, DDR1, DDX10, DFFA, DGKB, DGKG, DIP2C, DLC1, DNAH8, DNMT3B, DOCK3, DST, DYRK1A, DYRK2, ECM1, EDN1, EEF2K, EGF, EGFR,
EIF2AK1, EIF4E, EML4, EP300, EPHA3, EPHA4, EPHA6, EPHB4, ERC1, ERCC6, ERLIN2, ETV1, ETV6, EWSR1, EXT1, F12, FAAP20, FANCB, FANCD2, FANCI, FBXW7, FGFR1, FGFR2, FGFR3, FLI1,
FLNA, FLNC, FLT1, FN1, FYN, GADD45A, GCNT2, GNAS, GPC3, GRIA3, GUCY1A2, GUCY2C, HAPLN1, HDAC1, HDAC2, HDAC6, HERC2, HIF1A, HORMAD1, HOXC11, HOXD10, HRAS, HSP90AA1, HSPB1, IGF1R,
IGFBP5, IKBKB, IKZF1, IL1R1, IL6ST, ILK, INHBA, INPP5D, IRS1, ITGA5, ITPR2, JARID2, KALRN, KAT6B, KCNH2, KDM6A, KIAA1549, KLK7, KMT2C, KNL1, KPNA5, KTN1, LAMA1, LATS2, LGR5,
LIMK2, LMTK1, LRGUK, LRP1, LRP1B, LRP2, MAF, MAFB, MAML3, MAP2K1, MAP2K3, MAP2K6, MAP2K7, MAP3K1, MAP3K10, MAP3K13, MAP3K14, MAP3K19, MAP3K6, MAP3K7, MAP4K4, MAPK10, MAPK4, MAPKAPK3, MAPKBP1,
MARK1, MARK2, MECOM, MERTK, MET, MGA, MITF, MLLT3, MMP2, MNX1, MSH6, MST1R, MTOR, MYH11, MYLK, NCAM1, NCOA2, NEK8, NEXMIF, NGF, NIM1K, NIPBL, NOS2, NOTCH1, NOTCH2,
NOTCH3, NPAT, NPR1, NPR2, NR1H2, NR4A3, NSD2, NSD3, NTRK1, NUDT11, NUP214, NUP98, OLFM4, OSR1, PAK1, PAK5, PAX3, PAXIP1, PBX1, PCM1, PDCD1, PDCD11, PDE4DIP, PDGFB, PDGFRA,
PDK1, PGR, PI4K2B, PIK3C2B, PIK3C2G, PIK3CA, PIK3CG, PIKFYVE, PIP5K1B, PLCG2, PLEKHA5, PML, PORCN, PPM1E, PPP3CB, PREX2, PRKCA, PRKCE, PRKD2, PRKDC, PSIP1, PTCH1, PTCH2, PTEN, PTPRT,
PTPRU, PXDN, PXN, RAPGEF2, RASGRF1, RASGRF2, RBL1, RECQL4, REL, RELA, RET, ROBO1, ROBO2, RPGRIP1, RPS6, RPS6KA5, RRM2, RUNX2, SACS, SCD5, SIK3, SLC6A8, SLK, SMARCA4, SMC2,
SMO, SMURF2, SOS1, SOX2, SPTAN1, SRPK2, SSU72, STAT3, STAT5A, STIL, STK31, STK32A, STK40, SULF1, SUZ12, TAOK2, TCF21, TCL6, TEC, TENM1, TET1, TFEB, TG, TGFBR2, TIMP3,
TLK1, TLR3, TMEM123, TNFAIP3, TNFRSF10B, TNFRSF8, TNFSF10, TNIK, TNK2, TNRC6B, TOP1, TOX, TP53BP1, TP63, TPM3, TRIM33, TRIM36, TRIO, TRPM6, TRPM7, TRRAP, TSC1, TSSK1B, TSSK6, TTBK1,
TTK, TTN, TWF1, ULK2, VEGFC, VPS13B, VRK3, WDHD1, WEE1, WLS, WNK1, WNK4, ZBTB16, ZMYM2, ZNF423, ZNF608
